VWA1 (Homo sapiens): relations recorded in MSigDB transcription factor motif sets

VWA1 has its expression controlled by ETV4; MAZ; MYOG; NF1; PAX4; TCF3.